Dyggve-Melchior-Clausen syndrome
Homo sapiens, DisGeNET, all sources

UMLS: C0265286
Class: Disease or Syndrome

Score 0.3 or more (1):
DYM

Score below 0.1, mostly text-mined (7):
- CXCL17 (C-X-C motif chemokine ligand 17)
- GRB2 (growth factor receptor bound protein 2)
- HMGB1 (high mobility group box 1)
- LRP1 (LDL receptor related protein 1)
- MT-CO2 (mitochondrially encoded cytochrome c oxidase II)
- PTGS2 (prostaglandin-endoperoxide synthase 2)
- MTCO2P12 (MT-CO2 pseudogene 12)
